protein K29-linked deubiquitination
Canis lupus familiaris, Gene Ontology annotations

A protein deubiquitination process in which a K29-linked ubiquitin chain, i.e. a polymer of ubiquitin formed by linkages between lysine residues at position 29 of the ubiquitin monomers, is removed from a protein.

Identifier: GO:0035523
Synonyms: protein K29-linked deubiquitinylation; protein K29-linked deubiquitylation
Parent terms: is a protein deubiquitination
Aspect: biological process
Evidence codes: IEA electronic annotation

Genes annotated directly: involved in, IEA (4):
- OTUD6A (OTU deubiquitinase 6A)
- TNFAIP3 (TNF alpha induced protein 3)
- YOD1 (YOD1 deubiquitinase)
- ZRANB1 (zinc finger RANBP2-type containing 1)
